CDKL5 human kinase ARCHS4 coexpression
Homo sapiens, Enrichr library ARCHS4 Kinases Coexp

Set type: genes whose expression correlates most with the named gene across public RNA-seq samples
Resource: http://amp.pharm.mssm.edu/archs4

Genes (299):
AAK1, ABCA9, ABCC9, AC008072.1, AC073065.3, ACBD7, ACOT11, ADAM32, ADAMTS4, ADAMTSL3, AGO3, AJAP1, AK5, AKAP5, AKR1B15, AL023806.1, ALG11, ANK2, ANK3, ANKRD36BP2, ANKS1B, AP002962.1, AP4S1, ARHGAP28, ARHGEF9,
ARL10, ASB3, ASPA, ASTN2, ATP10B, ATP9B, ATRNL1, ATXN3, B4GALNT2, BLOC1S6, C12orf76, C15orf40, C2CD3, C2orf81, C2orf92, C4orf36, C4orf50, C5AR2, CA5A, CACNA1A, CACNA1E, CACNB4, CACNG8, CAPS2, CCDC122,
CCDC125, CCDC144A, CCDC169, CCDC30, CDR1, CFAP54, CFAP69, CFAP92, CFAP97D1, CHST12, CLN5, CNKSR2, CNKSR3, CSMD1, CTD-2554C21.2, CYB5R5, CYP46A1, CYSLTR1, DDHD1, DGKB, DISP2, DLG2, DLGAP1, DMAC2L, DNM1P51,
DPY19L2P2, DYNAP, EFCAB12, EPB41L4A, EPPIN, ERVW-1, FAM221A, FAM228B, FAM241A, FBXL2, FBXL20, FBXO15, FGF13, FLRT2, FRK, FRMPD4, FRRS1L, FSIP2, FTO, GABRA4, GADL1, GALR1, GEMIN6, GLB1L3, GLIPR1L2,
GNRHR2, GPR137C, GPR155, GRIN2A, GRIN2B, GRM5, GSTO2, GTF2IRD2, GUCY1A2, GYG2P1, HCAR1, HECW1, HELB, HERC2P5, HERC2P8, HINFP, HLA-DQA1, HLA-L, HNRNPA1P54, HOOK3, HTN1, HYDIN2, IGFL4, INO80C, INTU,
KALRN, KCNA2, KCNB1, KCNC2, KCNE4, KCNH1, KCNK6, KCNV1, KIAA1328, KIAA1549L, KIR3DX1, KLF8, KPNA5, KSR2, KYNU, L2HGDH, LDHAL6CP, LINC02898, LONRF2, LRRC7, LYPD5, MAB21L3, MAGI2, MAP2, MAS1,
MBD5, MCF2L2, METTL21A, MGAT4C, MIPOL1, MORC4, MPV17L, MRTFB, MTO1, MTRFR, MYLK3, MYT1L, NEDD4, NEGR1, NOPCHAP1, NOS1, NPAP1, NPFFR1, NTRK3, NXNL2, ODF2L, OLA1P3, OPA3, OPHN1, OR7E94P,
ORC4, PARP15, PCDHA4, PCLO, PDE10A, PDE11A, PEAK1, PEX26, PGBD4, PGBD5, PHACTR3, PKD1L2, PLCB1, PLEKHA5, POLR2J3, POTEC, PPIAL4G, PPP5D1P, RASEF, REPS2, REXO1L1P, RILPL1, RIMS2, RNFT2, RORB,
RP11-10O17.1, RP11-124L9.2, RP11-153M7.3, RP11-307A17.2, RP11-386I23.1, RP11-455G16.1, RP11-47I22.4, RP11-484L7.2, RP11-536C10.3, RP11-749H20.3, RP5-1000K24.2, RPAP2, RPS6KA5, RYR3, SBF2, SCAI, SCN2A, SCN3B, SCN8A, SFT2D2, SGIP1, SHC4, SHISA9, SLC14A2, SLC1A2,
SLC24A2, SLC25A16, SLC27A5, SLC35E3, SLC9A4, SLFN12L, SLITRK5, SMAD2, SPATA6L, SPIRE2, SPTLC3, SRD5A1, SSTR2, ST8SIA3, STARD9, STK33, SULT1B1, SV2B, SYNE1, SYT16, SZT2, TBC1D8B, TCAF2, TCTN1, TEX9,
TIGD1, TLCD2, TMEM182, TMEM192, TMEM212, TMEM213, TMOD2, TOGARAM2, TPH2, TRAPPC3L, TRMT9B, TSLIG3C, TTC7B, TTLL7, UNC13C, UNC80, USHBP1, USP8, WFDC1, WTIP, XKR4, XKR9, YIPF4, ZBTB8B, ZC3H11D,
ZDHHC15, ZKSCAN3, ZNF26, ZNF333, ZNF365, ZNF37A, ZNF37BP, ZNF382, ZNF383, ZNF445, ZNF471, ZNF483, ZNF493, ZNF506, ZNF519, ZNF556, ZNF562, ZNF665, ZNF670-ZNF695, ZNF713, ZNF774, ZNF793, ZNF8, ZNF891
